Gene set: PMC2713346__F1
Species: Homo sapiens
Database: Harmonizome dataset PFOCR Pathway Figure Associations 2023
Description: Crz1 enters the nucleus in short stochastic bursts lasting about 2 min after undergoing dephosphorylation in the cytoplasm by the calcium-activated phosphatase calcineurin (Cn) (, ) (Pathway Figure Optical Character Recognition, )
Study: PMC2713346
Link: https://pfocr.wikipathways.org/figures/PMC2713346__F1.html
Set type: pathway

Genes (7):
NFATC1, NFATC2, REL, DYRK1A, NFATC3, NFATC4, SRR
